# cerebellar molecular layer formation

Organism: Rattus norvegicus
Source: Gene Ontology annotations
Aspect: biological process
Evidence codes: ISO sequence orthology; ISS sequence or structural similarity

The process that gives rise to the cerebellar molecular layer. This process pertains to the initial formation of a structure from unspecified parts. The molecular layer is the outermost layer of the cerebellar cortex. It contains the parallel fibers of the granule cells, interneurons such as stellate and basket cells, and the dendrites of the underlying Purkinje cells.

Genes annotated directly (1):
- Dll1 (delta like canonical Notch ligand 1): involved in, ISS; ISO

Identifier: GO:0021688
Parent terms: is a anatomical structure formation involved in morphogenesis; part of cerebellar molecular layer morphogenesis; part of cerebellar cortex formation
